microRNA set: lactose synthase activity (GO:0004461)
Species: Homo sapiens
Database: miEAA, GO Annotations indirect mature

microRNAs (69):
hsa-miR-1-3p hsa-miR-1207-5p hsa-miR-122-5p hsa-miR-1225-3p hsa-miR-1233-3p hsa-miR-124-3p hsa-miR-125a-3p hsa-miR-125a-5p hsa-miR-1271-3p hsa-miR-128-3p hsa-miR-155-5p hsa-miR-15a-5p hsa-miR-15b-5p hsa-miR-16-5p hsa-miR-185-5p hsa-miR-18a-5p hsa-miR-1909-3p hsa-miR-195-5p hsa-miR-19a-3p hsa-miR-19b-3p hsa-miR-296-5p hsa-miR-3064-5p hsa-miR-30a-5p hsa-miR-30b-5p hsa-miR-30c-5p
hsa-miR-30d-5p hsa-miR-30e-5p hsa-miR-3125 hsa-miR-3173-3p hsa-miR-3189-3p hsa-miR-3916 hsa-miR-4306 hsa-miR-4312 hsa-miR-4476 hsa-miR-4490 hsa-miR-4511 hsa-miR-4533 hsa-miR-4641 hsa-miR-4668-5p hsa-miR-4687-3p hsa-miR-4712-3p hsa-miR-4726-3p hsa-miR-4763-3p hsa-miR-484 hsa-miR-495-3p hsa-miR-550a-3-5p hsa-miR-550a-5p hsa-miR-550b-2-5p hsa-miR-5688 hsa-miR-582-3p
hsa-miR-583 hsa-miR-598-3p hsa-miR-635 hsa-miR-6504-5p hsa-miR-6722-3p hsa-miR-6724-5p hsa-miR-6773-5p hsa-miR-6774-5p hsa-miR-6808-5p hsa-miR-6859-5p hsa-miR-6876-5p hsa-miR-6889-3p hsa-miR-6891-5p hsa-miR-6893-5p hsa-miR-7-1-3p hsa-miR-7-2-3p hsa-miR-766-5p hsa-miR-7974 hsa-miR-940
